Organism: Homo sapiens
Source: Harmonizome dataset DisGeNET Gene-Disease Associations
Set type: disease
Association: gene-disease associations curated from genetic association studies
Measurement: genetic association by data aggregation from genome-wide association and other genetic association studies

Genes (57):
SPG11, SPG7, SLC37A4, SIRT1, SLC6A3, IL2, OCLN, CFB, LDLR, B4GALNT2, PTH, TNF, POU2F2, HSD11B1, CYP3A4, FGFR1, IL6, PCSK9, APOA1, SMPD1, CYP27B1, SLC10A1, CTSK, PTGDS, ABCG5,
CYP2B6, HSD11B2, IL10, INSL6, IFNG, SSPN, KRAS, HLA-A, XPR1, SLC22A2, G6PC1, MTRR, APOE, FTO, UTRN, IFNA13, MBD2, JAG1, APOC2, SLC26A4, ABCA1, LMNA, NR1H4, IFNA1, BGLAP,
SOAT1, CXCL10, CYP27A1, PPARG, HNF4A, TP53, ACAT1

Set: Xanthomatosis
A lipid storage disease that is characterized by the desposition of yellowish cholesterol-rich material in tendons or other body parts. (Human Disease Ontology, DOID_3345)
Link: https://www.disgenet.org/browser/0/1/0/C0043325
